Congenital limbs-face contractures-hypotonia-developmental delay syndrome ORPHA:562528
Homo sapiens, Enrichr library Orphanet Augmented 2021

Set type: genes associated with a disease
Resource: http://www.orphadata.org/

Genes (101):
- RGS7 (regulator of G protein signaling 7)
- FRMPD4 (FERM and PDZ domain containing 4)
- KCTD16 (potassium channel tetramerization domain containing 16)
- GFAP (glial fibrillary acidic protein)
- GLRB (glycine receptor beta)
- RIMS1 (regulating synaptic membrane exocytosis 1)
- C10orf90 (chromosome 10 open reading frame 90)
- SCD5 (stearoyl-CoA desaturase 5)
- TRPM3 (transient receptor potential cation channel subfamily M member 3)
- TMEFF2 (transmembrane protein with EGF like and two follistatin like domains 2)
- KIAA1549L (KIAA1549 like)
- SYT16 (synaptotagmin 16)
- FBXL2 (F-box and leucine rich repeat protein 2)
- FAT3 (FAT atypical cadherin 3)
- SCHIP1 (schwannomin interacting protein 1)
- KCNH1 (potassium voltage-gated channel subfamily H member 1)
- PAK3 (p21 (RAC1) activated kinase 3)
- GRIA2 (glutamate ionotropic receptor AMPA type subunit 2)
- KIAA1755 (KIAA1755)
- NAV3 (neuron navigator 3)
- GRIK2 (glutamate ionotropic receptor kainate type subunit 2)
- TMEM130 (transmembrane protein 130)
- SCG2 (secretogranin II)
- NAV1 (neuron navigator 1)
- GRIA1 (glutamate ionotropic receptor AMPA type subunit 1)
- GABBR2 (gamma-aminobutyric acid type B receptor subunit 2)
- NALCN (sodium leak channel, non-selective)
- DZIP1 (DAZ interacting zinc finger protein 1)
- EDIL3 (EGF like and discoidin domains 3)
- TTLL7 (tubulin tyrosine ligase like 7)
- PHLDB1 (pleckstrin homology like domain family B member 1)
- CDR1 (cerebellar degeneration related 1)
- CACNA2D1 (calcium voltage-gated channel auxiliary subunit alpha2delta 1)
- SLC7A14 (solute carrier family 7 member 14)
- AKAP6 (A-kinase anchoring protein 6)
- SCN3B (sodium voltage-gated channel beta subunit 3)
- KIRREL3 (kirre like nephrin family adhesion molecule 3)
- TCEAL6 (transcription elongation factor A like 6)
- MAP2 (microtubule associated protein 2)
- SNAP25 (synaptosome associated protein 25)
- ANK2 (ankyrin 2)
- APLP1 (amyloid beta precursor like protein 1)
- GABRB1 (gamma-aminobutyric acid type A receptor subunit beta1)
- NTRK3 (neurotrophic receptor tyrosine kinase 3)
- NEGR1 (neuronal growth regulator 1)
- FGF1 (fibroblast growth factor 1)
- DCLK1 (doublecortin like kinase 1)
- FLRT2 (fibronectin leucine rich transmembrane protein 2)
- NTM (neurotrimin)
- DGKI (diacylglycerol kinase iota)
- RGS4 (regulator of G protein signaling 4)
- SHC3 (SHC adaptor protein 3)
- DKK3 (dickkopf Wnt signaling pathway inhibitor 3)
- FRRS1L (ferric chelate reductase 1 like)
- PDE1C (phosphodiesterase 1C)
- PEX5L (peroxisomal biogenesis factor 5 like)
- FGF2 (fibroblast growth factor 2)
- DST (dystonin)
- LRRC49 (leucine rich repeat containing 49)
- GRM5 (glutamate metabotropic receptor 5)
- ARNT2 (aryl hydrocarbon receptor nuclear translocator 2)
- DCLK2 (doublecortin like kinase 2)
- FGF14 (fibroblast growth factor 14)
- FAM171B (family with sequence similarity 171 member B)
- DYNC1I1 (dynein cytoplasmic 1 intermediate chain 1)
- NALF1 (NALCN channel auxiliary factor 1)
- HECW1 (HECT, C2 and WW domain containing E3 ubiquitin protein ligase 1)
- CNTN1 (contactin 1)
- NMNAT2 (nicotinamide nucleotide adenylyltransferase 2)
- LARP6 (La ribonucleoprotein 6, translational regulator)
- SGIP1 (SH3GL interacting endocytic adaptor 1)
- FMN2 (formin 2)
- MAGI2 (membrane associated guanylate kinase, WW and PDZ domain containing 2)
- SHISAL1 (shisa like 1)
- DSEL (dermatan sulfate epimerase like)
- LRRTM2 (leucine rich repeat transmembrane neuronal 2)
- ITSN1 (intersectin 1)
- SLCO1C1 (solute carrier organic anion transporter family member 1C1)
- OPCML (opioid binding protein/cell adhesion molecule like)
- SCN2A (sodium voltage-gated channel alpha subunit 2)
- MARCHF4 (membrane associated ring-CH-type finger 4)
- CHN1 (chimerin 1)
- NRXN3 (neurexin 3)
- PYGO1 (pygopus family PHD finger 1)
- LRP1B (LDL receptor related protein 1B)
- PNMA2 (PNMA family member 2)
- RASSF8 (Ras association domain family member 8)
- NFASC (neurofascin)
- PHYHIP (phytanoyl-CoA 2-hydroxylase interacting protein)
- C11orf87 (chromosome 11 open reading frame 87)
- MAP1B (microtubule associated protein 1B)
- STXBP1 (syntaxin binding protein 1)
- RBMS3 (RNA binding motif single stranded interacting protein 3)
- DNER (delta/notch like EGF repeat containing)
- EPHA5 (EPH receptor A5)
- CPT1C (carnitine palmitoyltransferase 1C)
- BEND6 (BEN domain containing 6)
- CAMK2A (calcium/calmodulin dependent protein kinase II alpha)
- GRM1 (glutamate metabotropic receptor 1)
- PCDHGC5 (protocadherin gamma subfamily C, 5)
- SPOCK1 (SPARC (osteonectin), cwcv and kazal like domains proteoglycan 1)
